Organism: Saccharomyces cerevisiae S288C
Source: Gene Ontology annotations
Aspect: molecular function
Evidence codes: IMP mutant phenotype

Genes annotated directly (1):
- FRE8 (putative ferric-chelate reductase): enables, IMP PMID:14534306

Further genes annotated to more specific terms (14):
AIM14, FET3, FET5, FRE1, FRE2, FRE3, FRE4, FRE5, FRE6, FRE7, GMC1, HHT1, HHT2, YFH1

GO term: oxidoreductase activity, acting on metal ions
Catalysis of an oxidation-reduction in which the oxidation state of metal ion is altered.
Identifier: GO:0016722
Parent terms: is a oxidoreductase activity
Child terms with annotated genes: oxidoreductase activity, acting on metal ions, NAD or NADP as acceptor (11); oxidoreductase activity, acting on metal ions, oxygen as acceptor (4)
